# Adipokines Production by Adipocyte

Organism: Homo sapiens
Source: Enrichr library Elsevier Pathway Collection
Set type: genes taking part in a curated pathway
Resource: http://www.transgene.ru/disease-pathways/

Genes (46):
- ADIPOQ (adiponectin, C1Q and collagen domain containing)
- AKT1 (AKT serine/threonine kinase 1)
- APLN (apelin)
- CCL2 (C-C motif chemokine ligand 2)
- CEBPA (CCAAT enhancer binding protein alpha)
- CFD (complement factor D)
- FOS (Fos proto-oncogene, AP-1 transcription factor subunit)
- FOXO1 (forkhead box O1)
- HIF1A (hypoxia inducible factor 1 subunit alpha)
- IL1B (interleukin 1 beta)
- IL6 (interleukin 6)
- IL6R (interleukin 6 receptor)
- IL6ST (interleukin 6 cytokine family signal transducer)
- INS (insulin)
- INSR (insulin receptor)
- IRAK1 (interleukin 1 receptor associated kinase 1)
- IRAK4 (interleukin 1 receptor associated kinase 4)
- IRS1 (insulin receptor substrate 1)
- IRS2 (insulin receptor substrate 2)
- ITLN1 (intelectin 1)
- JAK1 (Janus kinase 1)
- JAK2 (Janus kinase 2)
- JUN (Jun proto-oncogene, AP-1 transcription factor subunit)
- LEP (leptin)
- MAP3K14 (mitogen-activated protein kinase kinase kinase 14)
- MAP3K7 (mitogen-activated protein kinase kinase kinase 7)
- MYC (MYC proto-oncogene, bHLH transcription factor)
- MYD88 (MYD88 innate immune signal transduction adaptor)
- NAMPT (nicotinamide phosphoribosyltransferase)
- NFKBIA (NFKB inhibitor alpha)
- PIK3R1 (phosphoinositide-3-kinase regulatory subunit 1)
- PPARG (peroxisome proliferator activated receptor gamma)
- RARRES2 (retinoic acid receptor responder 2)
- RBP4 (retinol binding protein 4)
- RETN (resistin)
- SERPINA12 (serpin family A member 12)
- SERPINE1 (serpin family E member 1)
- SIRT1 (sirtuin 1)
- STAT3 (signal transducer and activator of transcription 3)
- TIRAP (TIR domain containing adaptor protein)
- TLR4 (toll like receptor 4)
- TNF (tumor necrosis factor)
- TNFRSF1A (TNF receptor superfamily member 1A)
- TRADD (TNFRSF1A associated via death domain)
- TRAF2 (TNF receptor associated factor 2)
- TRAF6 (TNF receptor associated factor 6)
